Organism: Homo sapiens
Source: Gene Ontology annotations
Aspect: biological process
Evidence codes: IEA electronic annotation

Genes annotated directly (1):
- EPHB2 (EPH receptor B2): involved in, IEA

Further genes annotated to more specific terms (35):
- LOXL3 (lysyl oxidase like 3)
- JAK3 (Janus kinase 3)
- IL12RB1 (interleukin 12 receptor subunit beta 1)
- LGALS1 (galectin 1)
- BRD2 (bromodomain containing 2)
- TBX21 (T-box transcription factor 21)
- BATF (basic leucine zipper ATF-like transcription factor)
- RC3H2 (ring finger and CCCH-type domains 2)
- MIR21 (microRNA 21)
- BRD4 (bromodomain containing 4)
- IL23A (interleukin 23 subunit alpha)
- EP300 (EP300 lysine acetyltransferase)
- CLEC7A (C-type lectin domain containing 7A)
- IL2 (interleukin 2)
- CARD9 (caspase recruitment domain family member 9)
- CLEC6A (C-type lectin domain containing 6A)
- IL27RA (interleukin 27 receptor subunit alpha)
- SMAD7 (SMAD family member 7)
- NFKBID (NFKB inhibitor delta)
- RC3H1 (ring finger and CCCH-type domains 1)
- IL23R (interleukin 23 receptor)
- NLRP10 (NLR family pyrin domain containing 10)
- ARID5A (AT-rich interaction domain 5A)
- NFKBIZ (NFKB inhibitor zeta)
- STAT5A (signal transducer and activator of transcription 5A)
- IL12B (interleukin 12B)
- ASCL2 (achaete-scute family bHLH transcription factor 2)
- OPA1 (OPA1 mitochondrial dynamin like GTPase)
- ZC3H12A (zinc finger CCCH-type containing 12A)
- PRKCQ (protein kinase C theta)
- MALT1 (MALT1 paracaspase)
- FOXP3 (forkhead box P3)
- TNFSF18 (TNF superfamily member 18)
- JUNB (JunB proto-oncogene, AP-1 transcription factor subunit)
- CD69 (CD69 molecule)

GO term: regulation of T-helper 17 type immune response
Any process that modulates the frequency, rate or extent of T-helper 17 type immune response.
Identifier: GO:2000316
Synonyms: regulation of Th17 immune response
Parent terms: is a regulation of adaptive immune response based on somatic recombination of immune receptors built from immunoglobulin superfamily domains
Regulates: regulates T-helper 17 type immune response
Child terms with annotated genes: negative regulation of T-helper 17 type immune response (15); positive regulation of T-helper 17 type immune response (18); regulation of T-helper 17 cell differentiation (28)
